Organism: Drosophila melanogaster
Source: Gene Ontology annotations
Aspect: biological process
Evidence codes: IMP mutant phenotype

Genes annotated directly (1):
- PolD3 (DNA polymerase delta subunit 3): involved in, IMP PMID:31100062

Further genes annotated to more specific terms (20):
aPKC, Cdc42, CG3168, CG46427, CG5199, CG9135, corolla, g, Grip, Ipo9, Kmn2, Lam, LamC, Mzt1, Ndc80, Nuf2, scrib, Spc25, sub, yuri

GO term: protein-containing complex localization
A localization process that acts on a protein complex; the complex is transported to, or maintained in, a specific location.
Identifier: GO:0031503
Synonyms: establishment and maintenance of protein complex localization; protein complex localisation
Parent terms: is a macromolecule localization
Child terms with annotated genes: proteasome localization (2); gamma-tubulin complex localization (3); exocyst localization (2); nuclear pore localization (3); chromosome passenger complex localization to kinetochore (1); centromere localization (6); neurotransmitter receptor transport (3)
